# PMC7394371-pone.0236928.s001.xlsx-Sheet1-DOWN 64 Genes

Organism: Homo sapiens
Source: Enrichr library Rummagene signatures
Set type: gene sets mined from supplementary tables of open-access papers
Resource: https://rummagene.com/

Labelled down (58):
POU4F1, NR4A1, PCP4L1, RERG, CHRNB3, INA, CNTNAP1, RPH3A, DHCR24, KBTBD3, RASGRP1, KCNH7, ADAM23, OPCML, ATP13A4, SGPP2, DPP10, KCNA2, TMEM163, CARTPT, MEIG1, DHRS7C, SCN1A, CPNE4, HSPA12A,
LGI1, WDR31, FGF12, FABP12, NEFH, CHRNA6, ITIH2, LMO3, NEFL, TNR, RIMKLA, GRIN2A, OTOR, NDST4, HTR1B, NRN1, SLC17A6, ELAVL2, SLCO1A2, SERINC4, NR4A2, KCNC2, VSNL1, RIC8B, PTCHD4,
GNG4, CALB2, MSTN, OPN4, OPALIN, TTC39C, UNC13C, ELOVL3

Study: PMC7394371
